Gene list: postcentral gyrus, left, bank of the posterior central sulcus
Species: Homo sapiens
Database: Harmonizome dataset Allen Brain Atlas Adult Human Brain Tissue Gene Expression Profiles
Set type: tissue
Association: gene-tissue associations by differential expression of gene across tissues
Measurement: gene expression by microarray

High expression (54):
- RNF145 (ring finger protein 145)
- DDX42 (DEAD-box helicase 42)
- CNN1 (calponin 1)
- ZMYND8 (zinc finger MYND-type containing 8)
- MFGE8 (milk fat globule EGF and factor V/VIII domain containing)
- TEX29 (testis expressed 29)
- CLU (clusterin)
- KRT5 (keratin 5)
- VGLL4 (vestigial like family member 4)
- RELB (RELB proto-oncogene, NF-kB subunit)
- DMRT3 (doublesex and mab-3 related transcription factor 3)
- FLNA (filamin A)
- SUSD5 (sushi domain containing 5)
- ATG16L2 (autophagy related 16 like 2)
- NELFB (negative elongation factor complex member B)
- GPR20 (G protein-coupled receptor 20)
- SLC38A11 (solute carrier family 38 member 11)
- NF2 (NF2, moesin-ezrin-radixin like (MERLIN) tumor suppressor)
- ASAP1-IT1 (ASAP1 intronic transcript 1)
- ABCF2 (ATP binding cassette subfamily F member 2)
- RB1CC1 (RB1 inducible coiled-coil 1)
- RANGAP1 (Ran GTPase activating protein 1)
- HES6 (hes family bHLH transcription factor 6)
- TPRXL (tetrapeptide repeat homeobox like (pseudogene))
- RAP2A (RAP2A, member of RAS oncogene family)
- RAPGEF2 (Rap guanine nucleotide exchange factor 2)
- PLEKHM2 (pleckstrin homology and RUN domain containing M2)
- HERC2 (HECT and RLD domain containing E3 ubiquitin protein ligase 2)
- RASD1 (ras related dexamethasone induced 1)
- FES (FES proto-oncogene, tyrosine kinase)
- ZZZ3 (zinc finger ZZ-type containing 3)
- DUXAP10 (double homeobox A pseudogene 10)
- MYH11 (myosin heavy chain 11)
- HS6ST1 (heparan sulfate 6-O-sulfotransferase 1)
- TAGLN (transgelin)
- NOS2 (nitric oxide synthase 2)
- MFN2 (mitofusin 2)
- DZIP1 (DAZ interacting zinc finger protein 1)
- FAM168B (family with sequence similarity 168 member B)
- PELI3 (pellino E3 ubiquitin protein ligase family member 3)
- PHF23 (PHD finger protein 23)
- IQCE (IQ motif containing E)
- SLU7 (spliceosome associated SLU7)
- SYMPK (symplekin scaffold protein)
- VPS39 (VPS39 subunit of HOPS complex)
- NRBF2 (nuclear receptor binding factor 2)
- ITSN1 (intersectin 1)
- AARS1 (alanyl-tRNA synthetase 1)
- ASPHD1 (aspartate beta-hydroxylase domain containing 1)
- HYAL3 (hyaluronidase 3)
- LRRC20 (leucine rich repeat containing 20)
- CAMTA2 (calmodulin binding transcription activator 2)
- LOC344593
- ISY1 (ISY1 spliceosome associated protein)

Low expression (192):
ASIP, FBP1, FAM180A, FAAP24, SSX5, IKZF5, CCDC163, NUSAP1, ERAP2, SUN5, ALOX5AP, SASH3, MTMR3, TBX6, MED14, HNRNPKP3, TNFRSF13C, RAB33B, GAPDHS, TICAM2, GDF6, H2BC9, SLC6A9, OR10H1, BIRC5,
DLX3, ZNF699, TLR6, CCNI2, TMEM37, C6orf132, SYNPO2L, CELA2A, TMOD4, CCL14, NBR2, KASH5, AMBP, CYP27C1, DPRX, LILRB1, BMP10, PRSS38, COPG2, CALCR, IL16, TAGAP, SPMIP5, ABI3, H2BC5,
OR2T27, VHRT, SMTNL2, EGF, PLA2G4F, RPGRIP1, SLC6A5, NPSA, SLC6A4, FZD10-AS1, RHPN2P1, ATG12, MYL12A, OR13C4, SMG1P5, PAK2, UBE2J1, ZNF90, TMEM220, H2BC14, IGFBP1, ADGRF1, FIBCD1, LOC439933, FABP4,
SOAT2, FCGR3B, DCD, ZNF480, LINC00921, SERPINA1, SFXN2, CCNB3, ODAPH, SH3TC1, ATL3, MPIG6B, OR2Y1, BANF1, CD300A, CCDC13, TRIM16, DNAAF8, NCAPH, SPINT1, GPR84, EPB42, CBX8, MAB21L2, OR2T4,
ZNF300, SEPTIN14, HCST, AKR1B10, CYP2A13, ALG11, OR5B21, KRT8P41, GRHL3, HASPIN, SWSAP1, PTPN6, IRGC, CLTCL1, C20orf173, GATA4, FCER1G, SRSF10, LINC00312, ITGAX, GAB3, HOXB4, ALPP, CGAS, TRIP13,
SLC35F5, ZNF735, ZNF525, FITM1, P2RX2, FAM3B, NME3, LIPT2, ZNRF2, RHBG, MAGEB16, MAT1A, DEUP1, SIGLEC7, SLC5A10, PLAC4, SLC1A7, RHBDD3, ZNF229, CRCT1, NUDT19, CCIN, KCNG4, ZNF683, AMHR2,
IL22RA2, ALX1, ZNF473, SPMIP4, CLCA1, FCMR, OR6X1, SENP7, MMP21, H2BC26, LRIT1, H2BC17, ZNF790, ARHGEF15, F9, TMX1, PGK2, FAM241A, ZNF548, H2AC17, GSTA3, SOX30, GDPD3, EEF1AKMT3, LOC100288788,
TMED10, STARD7-AS1, CD3E, SEC61A2, MSTN, FABP1, USP17L25, H2BC10, BST1, SPATA6L, RREB1, LOC100128816, H4C8, SMAD5-AS1, OR13A1, LINC02901, POLR2A
